MAPK1/MAPK3 signaling
Homo sapiens, miEAA, miRPathDB Reactome mature

microRNAs (26):
- hsa-miR-143-3p
- hsa-miR-186-5p
- hsa-miR-200a-3p
- hsa-miR-433-3p
- hsa-miR-451a
- hsa-miR-7973
- hsa-miR-125b-5p
- hsa-miR-140-5p
- hsa-miR-218-1-3p
- hsa-miR-3977
- hsa-miR-126-3p
- hsa-miR-29b-3p
- hsa-miR-1277-3p
- hsa-miR-653-5p
- hsa-miR-7109-3p
- hsa-miR-1268a
- hsa-miR-3654
- hsa-miR-31-5p
- hsa-miR-139-5p
- hsa-miR-145-5p
- hsa-miR-483-3p
- hsa-miR-1268b
- hsa-miR-331-3p
- hsa-miR-135a-5p
- hsa-miR-200c-3p
- hsa-miR-585-3p
